# protein ubiquitination

Organism: Dictyostelium discoideum
Source: Gene Ontology annotations
Aspect: biological process
Evidence codes: IBA biological aspect of ancestor; IC inferred by curator; IDA direct assay; IEA electronic annotation; ISS sequence or structural similarity; TAS traceable author statement

The process in which one or more ubiquitin groups are added to a protein.

Genes annotated directly (11):
- fpaA (cytosolic glycoprotein FP21): involved in, TAS PMID:9660787; IEA
- anapc2 (anaphase promoting complex subunit 2): acts upstream of or within, IC | involved in, IEA
- fpaB-1 (cytosolic glycoprotein FP21): involved in, TAS PMID:9660787; IEA
- anapc1 (anaphase promoting complex subunit 1): acts upstream of or within, IC | involved in, IEA
- mip1-1 (MEK1 interacting protein 1): involved in, IDA PMID:12062087
- fpaB-2 (cytosolic glycoprotein FP21): involved in, TAS PMID:9660787; IEA
- anapc5 (anaphase promoting complex subunit 5): acts upstream of or within, IC | involved in, IEA
- ubcB (ubiquitin-conjugating enzyme E2): involved in, IDA PMID:9832508; IEA
- cand1 (HEAT repeat-containing protein): acts upstream of or within, ISS | involved in, IBA
- mip1-2 (MEK1 interacting protein 1): involved in, IDA PMID:12062087
- rad18 (C3HC4-type zinc finger-containing protein): acts upstream of or within, ISS

Genes annotated directly: involved in, IBA; IEA (19):
anapc8, DDB_G0288093, culA, anapc3, culE, rbx1, uae1, DDB_G0277047, culC, culB, DDB_G0287859, DDB_G0287799, anapc11, DDB_G0288473, anapc6, culD, DDB_G0292128, DDB_G0276047, DDB_G0283475

Genes annotated directly: involved in, IEA (64):
- cdc26 (subunit of anaphase promoting complex)
- DDB_G0284599 (hypothetical protein)
- pex12 (RING zinc finger-containing protein)
- DDB_G0283939 (hypothetical protein)
- DDB_G0282185 (RING zinc finger-containing protein)
- ubr7 (ubiquitin protein ligase E3 component n-recognin 7)
- bre1 (RING zinc finger-containing protein)
- med8 (hypothetical protein)
- DDB_G0270130 (hypothetical protein)
- rnf160 (RING zinc finger-containing protein)
- ppil2 (Ubox domain-containing protein)
- DDB_G0270014 (hypothetical protein)
- cblA-1 (EF-hand-like domain-containing protein)
- DDB_G0278765 (hypothetical protein)
- DDB_G0286511 (hypothetical protein)
- DDB_G0285763 (hypothetical protein)
- anapc4 (anaphase promoting complex subunit 4)
- DDB_G0283893 (hypothetical protein)
- DDB_G0293212 (hypothetical protein)
- pARTg (Appr-1-p processing domain-containing protein)
- DDB_G0268162 (hypothetical protein)
- DDB_G0279003 (hypothetical protein)
- DDB_G0285333 (hypothetical protein)
- pex4 (peroxin 4)
- DDB_G0294380 (hypothetical protein)
- DDB_G0285063 (hypothetical protein)
- DDB_G0277577 (hypothetical protein)
- rad6 (ubiquitin-conjugating enzyme E2)
- DDB_G0275171 (hypothetical protein)
- rbrA (C3HC4-type zinc finger-containing protein)
- DDB_G0291011 (hypothetical protein)
- cnrK (RING zinc finger-containing protein)
- DDB_G0271956 (IBR zinc finger-containing protein)
- cblA-2 (EF-hand-like domain-containing protein)
- ube2s (ubiquitin-conjugating enzyme E2 S)
- cdc20 (WD40 repeat-containing protein)
- nosA (U box domain-containing protein)
- DDB_G0269486 (hypothetical protein)
- DDB_G0275145 (hypothetical protein)
- pex10 (RING zinc finger-containing protein)
- ube2w (ubiquitin-conjugating enzyme E2W)
- DDB_G0276815 (hypothetical protein)
- anapc7 (anaphase promoting complex subunit 7)
- DDB_G0280457 (hypothetical protein)
- DDB_G0286289 (hypothetical protein)
- DDB_G0283193 (hypothetical protein)
- ube2n (hypothetical protein)
- DDB_G0279263 (hypothetical protein)
- pex2 (RING zinc finger-containing protein)
- DDB_G0280089 (hypothetical protein)
- DDB_G0283425 (hypothetical protein)
- DDB_G0288683 (hypothetical protein)
- DDB_G0292642 (hypothetical protein)
- DDB_G0281777 (hypothetical protein)
- ube2c (ubiquitin-conjugating enzyme E2)
- DDB_G0278981 (TRIAD1 protein)
- DDB_G0281181 (hypothetical protein)
- anapc10 (anaphase promoting complex subunit 10)
- DDB_G0276527 (CAMKL family protein kinase)
- cdh1 (WD40 repeat-containing protein)
- repE (UV-damaged DNA binding protein1)
- DDB_G0284325 (hypothetical protein)
- prp19 (WD40 repeat-containing protein)
- wdr24 (WD40 repeat-containing protein)

Genes annotated directly: involved in, IBA (23):
DDB_G0281595, DDB_G0282441, ubqG, DDB_G0272196, DDB_G0277075, DDB_G0282391, DDB_G0275581, nedd8l2, tssc1, ubqO, ubqJ, ubqH, ubqA, ubqD, DDB_G0268546, nedd8l1, ubqI, ubqB, ubqF, DDB_G0270200, DDB_G0281657, ubqC, ubqN

Shown not to apply (1):
- nedd8 (ubiquitin-like protein Nedd8): involved in, IBA

Further genes annotated to more specific terms (25):
DDB_G0271726, DDB_G0272202, DDB_G0273381, DDB_G0273643, DDB_G0278049, DDB_G0278075, DDB_G0280091, DDB_G0280347, DDB_G0281183, DDB_G0281369, DDB_G0281833, DDB_G0281929, DDB_G0282947, DDB_G0287171, DDB_G0287221, DDB_G0288345, DDB_G0288381, DDB_G0288697, DDB_G0290547, DDB_G0291199, DDB_G0291612, DDB_G0292744, ercc8, ube2v, ube3a

Identifier: GO:0016567
Synonyms: protein ubiquitinylation; protein ubiquitylation
Parent terms: is a protein modification by small protein conjugation
Child terms with annotated genes: protein polyubiquitination (41); protein monoubiquitination (8); protein autoubiquitination (3)
